Organism: Homo sapiens
Source: GeneSigDB
Tissue: Colon
Study organism: Human
Platform: CodeLink_UniSet_Human_I_Bioarray
Source paper: PMID 16584549, Table11

Genes (9):
- CASP1 (caspase 1)
- FABP4 (fatty acid binding protein 4)
- HSD17B2 (hydroxysteroid 17-beta dehydrogenase 2)
- IFITM1 (interferon induced transmembrane protein 1)
- INHBA (inhibin subunit beta A)
- KRT13 (keratin 13)
- PI3 (peptidase inhibitor 3)
- PLAT (plasminogen activator, tissue type)
- SCD (stearoyl-CoA desaturase)

Signature: Colon_Xi06_9genes
Table 1. Overlapping genes between steady state and polysome associated mRNAs affected by TS overexpression.'
